# 1st branchial arch mandibular component endoderm

Organism: Mus musculus
Source: Alliance of Genome Resources curated wild-type expression
Aspect: anatomical structure

Genes expressed here (13):
- Bmp4 (bone morphogenetic protein 4): (TS17, RNA in situ) PMID:10625557
- Cldn6 (claudin 6): (TS17, RNA in situ) PMID:20533405
- Dmrt2 (doublesex and mab-3 related transcription factor 2): (TS17, RNA in situ) PMID:35831953
- Dusp9 (dual specificity phosphatase 9): (TS15, knock-in reporter) PMID:16135819
- Edn1 (endothelin 1): (TS15, RNA in situ) PMID:25725491
- Esrp1 (epithelial splicing regulatory protein 1): (TS17, RNA in situ) PMID:20533405
- Fgf8 (fibroblast growth factor 8): (TS17, RNA in situ) PMID:20533405; (TS17, RNA in situ) PMID:10625557
- Gja1 (gap junction protein, alpha 1): (TS17, immunohistochemistry) PMID:18946008
- Pitx1 (paired-like homeodomain transcription factor 1): (TS17, RNA in situ) PMID:10625557
- Pitx2 (paired-like homeodomain transcription factor 2): (TS18, RNA in situ) PMID:8944018
- Rtl3 (retrotransposon Gag like 3): (TS17, RNA in situ) PMID:35831953
- Set (SET nuclear proto-oncogene): (TS17, RNA in situ) PMID:11461004
- Shh (sonic hedgehog signaling molecule): (TS17, RNA in situ) PMID:8651887

Identifier: EMAPA:16384
Parent terms: is a 1st branchial arch endoderm; part of 1st branchial arch mandibular component
